Organism: Homo sapiens
Source: Harmonizome dataset Pathway Commons Protein-Protein Interactions
Set type: interacting protein
Association: protein-protein associations from low-throughput or high-throughput protein-protein interaction data
Measurement: association by data aggregation

Genes (532):
AAK1, ABL1, ABL2, ACOT8, ACOX1, ACTL6A, ACTN4, AGRN, AHNAK, AIMP1, AIMP2, ALB, ALDH3A2, ALYREF, ANO5, ANXA1, ANXA2, AP1B1, AP2A1, AP2A2, AP2B1, AP2M1, AP2S1, APOB, ARF6,
ARG1, ARMC8, ATP2A2, ATP2B4, ATP5F1A, AURKA, AURKB, AZI2, BAG1, BAIAP2, BCAP31, BCAR1, BCAR3, BLK, BMP2K, BMX, BTK, CAD, CALCOCO2, CAMK2D, CAMK2G, CAMKK2, CANX, CASP3, CAT,
CBL, CBLC, CCNT1, CCT2, CCT3, CCT6A, CCT7, CD44, CDC42, CDC5L, CDH1, CDH2, CDK3, CKAP4, CLTC, CNR1, COL17A1, COL8A1, COPA, COPB1, COPB2, CRK, CSE1L, CSNK2A1, CSTA,
CTNNA1, CTNNA2, CTNNB1, CTNND1, CTTN, DAPK3, DARS1, DBR1, DCD, DCN, DDR1, DDX21, DDX5, DHX15, DHX9, DLAT, DLST, DNAJA3, DNAJC10, DSC1, DSG1, DSP, DST, DYNC1H1, DYNC1I2,
DYNC1LI1, DYNC1LI2, DYNLL1, EEA1, EEF1D, EEF1G, EFTUD2, EGFR, EIF3A, EIF3B, EIF3C, EIF3E, EIF3F, EIF3I, EIF3L, ELAVL1, EPPK1, EPRS1, ERBB2, EXOSC10, FAS, FBXO6, FER, FES, FGR,
FLG2, FLNB, GAB1, GAB2, GAK, GANAB, GAPDH, GCN1, GEMIN5, GGA3, GLMN, GNG12, GNL3, GOLGA2, GOLGB1, GPRC5A, GRB14, GRB2, GRB7, GSK3A, GSK3B, GSTT1, GTF2I, H1-1, H1-10,
H2AC1, H4C6, HCK, HDAC1, HDAC6, HEBP1, HGF, HGFAC, HGS, HLA-A, HNRNPA1, HNRNPA2B1, HNRNPA3, HNRNPAB, HNRNPC, HNRNPD, HNRNPDL, HNRNPF, HNRNPH1, HNRNPK, HNRNPL, HNRNPM, HNRNPR, HNRNPU, HNRNPUL1,
HNRNPUL2, HRAS, HRNR, HSD17B4, HSH2D, HSP90AA1, HSP90AB1, HSPA1B, HSPA2, HSPA4, HSPA5, HSPA8, HSPA9, HSPB1, HTATSF1, IARS1, IDS, IKBKE, ILF2, ILF3, INPP5D, INPPL1, IPO7, IQGAP1, ITGB4,
ITK, JUP, KARS1, KDR, KLB, KPNB1, KRT1, KRT10, KRT13, KRT14, KRT15, KRT16, KRT17, KRT18, KRT19, KRT2, KRT5, KRT6A, KRT6B, KRT7, KRT73, KRT77, KRT8, KRT80, KRT9,
KTN1, LARP1, LARS1, LCK, LGALS3BP, LMNA, LRIG1, LYN, MAP3K11, MAPK1, MAPK14, MAPK3, MAPK8, MARK1, MARK2, MARK3, MARK4, MATK, MATR3, MELK, MRE11, MST1R, MTREX, MUC1, MUC20,
MVP, MYBBP1A, MYH9, NAP1L1, NAT10, NCK1, NCK2, NELL1, NIP7, NONO, NOP2, NPM1, NQO2, NSUN2, NUCLEOLIN, NUMA1, PABPC1, PABPC4, PASK, PCBD2, PDHB, PDPK1, PFKP, PHLDA1, PIK3CA,
PIK3R1, PIK3R2, PIK3R3, PIM1, PKM, PKN1, PKN2, PLAUR, PLCG1, PLCG2, PLEC, PLXNB1, PLXNB2, PLXNB3, PRDX1, PRKAA1, PRKAA2, PRKAB1, PRKAB2, PRKAG1, PRKAG2, PRKCA, PRKCD, PRKCE, PRKDC,
PRMT1, PRPF19, PRPF4, PRPF6, PRPF8, PSMA2, PSMA6, PSMA7, PSMC1, PSMC2, PSMC3, PSMC4, PSMC5, PSMC6, PSMD1, PSMD12, PSMD2, PSMD3, PTBP1, PTK2, PTK6, PTPN1, PTPN11, PTPN12, PTPN2,
PTPN3, PTPRB, PTPRC, PTPRD, PTPRF, PTPRG, PTPRJ, PTPRK, PTPRO, PUF60, QARS, RAB5A, RAC1, RACK1, RAD50, RANBP10, RANBP2, RANBP9, RANGAP1, RAPGEF1, RARS1, RASA1, RBBP7, RBM25, RBMX,
RHOA, RPL10, RPL10A, RPL11, RPL12, RPL13, RPL13A, RPL14, RPL15, RPL17, RPL18, RPL18A, RPL19, RPL23, RPL23A, RPL24, RPL27, RPL3, RPL30, RPL31, RPL4, RPL5, RPL7, RPL7A, RPL8,
RPLP0, RPN1, RPN2, RPS10, RPS11, RPS12, RPS13, RPS14, RPS15, RPS15A, RPS16, RPS18, RPS19, RPS2, RPS20, RPS23, RPS24, RPS25, RPS26, RPS26P11, RPS27, RPS28, RPS3, RPS3A, RPS4X,
RPS5, RPS6, RPS6KA1, RPS6KA3, RPS6KA4, RPS6KA6, RPS7, RPS8, RPS9, RPSA, RRAS, RRBP1, RUVBL1, RUVBL2, SACK1H, SERAC1, SERBP1, SERPINB12, SERPINB4, SF3A1, SF3B1, SF3B2, SF3B3, SF3B4, SFN,
SFPQ, SGPL1, SH2B1, SH2B2, SH2B3, SH2D1A, SH2D1B, SH2D2A, SH2D3C, SH3BP2, SH3GL2, SH3KBP1, SHB, SHC1, SHC2, SHC3, SHC4, SHD, SIK2, SIK3, SLA2, SLC3A2, SLC7A5, SMARCA4, SMC1A,
SMC2, SMC4, SNAPIN, SNRNP200, SNRNP40, SNRPA1, SNRPB2, SNRPD2, SNRPD3, SNRPE, SNX2, SOCS1, SOCS2, SOCS3, SOCS5, SOCS6, SOS1, SPR, SPRR1A, SPSB1, SPSB2, SPSB3, SPSB4, SPTAN1, SPTBN1,
SQSTM1, SRC, SRP14, STAP1, STAT3, STK10, STK3, STK33, STK4, STUB1, SUB1, SURF4, SUSD1, SYK, SYNCRIP, TANK, TBK1, TEC, THOC2, TNIK, TNK1, TNK2, TNPO1, TNS1, TNS2,
TNS3, TNS4, TP53BP1, TPR, TRIM28, TTN, TUBA1B, TUBA1C, TUBA4A, TUBB, TUBB3, TUBB4B, TXK, UBA52, UBC, ULK3, UPF1, UTRN, VAV1, VAV2, VAV3, VPS13A, XPO1, XRCC6, XRN2,
YBX1, YES1, YTHDF1, YWHAG, YWHAZ, ZAP70, ZNF326

Gene set: MET
MET proto-oncogene, receptor tyrosine kinase. The proto-oncogene MET product is the hepatocyte growth factor receptor and encodes tyrosine-kinase activity. The primary single chain precursor protein is post-translationally cleaved to produce the alpha and beta subunits, which are disulfide linked to form the mature receptor. Various mutations in the MET gene are associated with papillary renal carcinoma. Two transcript variants encoding different isoforms have been found for this gene. [provided by RefSeq, Jul 2008] (NCBI Entrez Gene Database, 4233)
Link: http://www.ncbi.nlm.nih.gov/gene/4233
